GO term: beta-N-acetylgalactosaminidase activity
Species: Rattus norvegicus
Database: Gene Ontology annotations
Description: Catalysis of the hydrolysis of terminal non-reducing N-acetyl-D-galactosamine residues in N-acetyl-beta-D-galactosaminides.
Identifier: GO:0032428
Parent terms: is a beta-N-acetylhexosaminidase activity
Aspect: molecular function
Evidence codes: IDA direct assay

Genes annotated directly (1):
- Gm2a (ganglioside GM2 activator): contributes to, IDA PMID:9770472
